microRNA set: phytoceramidase activity (GO:0070774)
Species: Mus musculus
Database: miEAA, GO Annotations indirect mature

microRNAs (14):
- mmu-miR-466p-5p
- mmu-miR-340-5p
- mmu-miR-3066-5p
- mmu-miR-1187
- mmu-miR-466a-5p
- mmu-miR-9-5p
- mmu-miR-466k
- mmu-miR-380-5p
- mmu-miR-466l-5p
- mmu-miR-362-5p
- mmu-miR-466e-5p
- mmu-miR-466i-5p
- mmu-miR-136-5p
- mmu-miR-466d-5p
